carotid artery thrombosis
Mus musculus, miEAA, MNDR mature

microRNAs (7):
mmu-miR-138-1-3p, mmu-miR-503-3p, mmu-miR-298-5p, mmu-miR-335-3p, mmu-miR-142a-3p, mmu-miR-450a-5p, mmu-miR-322-5p
